# PMC5989375-12920 2018 369 MOESM2 ESM.docx-0-Down-regulated Genes

Organism: Homo sapiens
Source: Enrichr library Rummagene signatures
Set type: gene sets mined from supplementary tables of open-access papers
Resource: https://rummagene.com/

Labelled down (48):
SYNE1, MAPK14, ST3GAL4, DOCK8, NIT1, ST3GAL3, KIAA0040, CDCA3, CREB5, CES1, DYSF, FCGR1BP, PALB2, CES1P1, GIGYF2, BCL6, ACTB, SDCCAG8, ATG3, ZFP64, KCNN3, CHD1L, WDFY3, GNAS, DCLRE1C,
TMEM184B, ASPM, DHX38, STAB1, CD55, FGD4, PRKAG2, SNX32, LRRFIP1, FLVCR2, PKN2, GOLGA4, OAZ1, PDLIM7, FCGRT, F5, IL1R2, HJURP, IGFBP2, FCGR1A, CDC20, TMEM128, KCNN4

Study: PMC5989375
